Organism: Homo sapiens
Source: DisGeNET, all sources
Class: Neoplastic Process

Score below 0.1, mostly text-mined (15):
- TP53 (tumor protein p53)
- AP2A1 (adaptor related protein complex 2 subunit alpha 1)
- CYP17A1 (cytochrome P450 family 17 subfamily A member 1)
- FOLH1 (folate hydrolase 1)
- HIF1A (hypoxia inducible factor 1 subunit alpha)
- MET (MET proto-oncogene, receptor tyrosine kinase)
- MGMT (O-6-methylguanine-DNA methyltransferase)
- POU5F1 (POU class 5 homeobox 1)
- TFAP2A (transcription factor AP-2 alpha)
- VEGFA (vascular endothelial growth factor A)
- VWF (von Willebrand factor)
- PROM1 (prominin 1)
- SMUG1 (single-strand-selective monofunctional uracil-DNA glycosylase 1)
- POU5F1P3 (POU class 5 homeobox 1 pseudogene 3)
- POU5F1P4 (POU class 5 homeobox 1 pseudogene 4)

Disease: Recurrent Glioma
UMLS: C4331229
